Organism: Candida parapsilosis CDC317
Source: Gene Ontology annotations
Aspect: molecular function
Evidence codes: IEA electronic annotation

Genes annotated directly (1):
- PZF1 (Pzf1p): enables, IEA

GO term: 5S rRNA binding
Binding to a 5S ribosomal RNA, the smallest RNA constituent of a ribosome.
Identifier: GO:0008097
Parent terms: is a rRNA binding
